Organism: Homo sapiens
Source: Harmonizome dataset GeneRIF Biological Term Annotations
Set type: biological term
Association: gene-biological term associations from literature-supported statements describing functions of genes
Measurement: association by literature curation

Genes (124):
- ACKR3 (atypical chemokine receptor 3)
- AGER (advanced glycosylation end-product specific receptor)
- AHR (aryl hydrocarbon receptor)
- AIMP1 (aminoacyl tRNA synthetase complex interacting multifunctional protein 1)
- ANPEP (alanyl aminopeptidase, membrane)
- BMP7 (bone morphogenetic protein 7)
- CASR (calcium sensing receptor)
- CCL11 (C-C motif chemokine ligand 11)
- CCL13 (C-C motif chemokine ligand 13)
- CCL17 (C-C motif chemokine ligand 17)
- CCL19 (C-C motif chemokine ligand 19)
- CCL2 (C-C motif chemokine ligand 2)
- CCL20 (C-C motif chemokine ligand 20)
- CCL21 (C-C motif chemokine ligand 21)
- CCL22 (C-C motif chemokine ligand 22)
- CCL24 (C-C motif chemokine ligand 24)
- CCL25 (C-C motif chemokine ligand 25)
- CCL26 (C-C motif chemokine ligand 26)
- CCL28 (C-C motif chemokine ligand 28)
- CCL3 (C-C motif chemokine ligand 3)
- CCL5 (C-C motif chemokine ligand 5)
- CCL7 (C-C motif chemokine ligand 7)
- CCL8 (C-C motif chemokine ligand 8)
- CCN2 (cellular communication network factor 2)
- CCR2 (C-C motif chemokine receptor 2)
- CD40LG (CD40 ligand)
- CD63 (CD63 molecule)
- CEBPB (CCAAT enhancer binding protein beta)
- CGB3 (chorionic gonadotropin subunit beta 3)
- CMKLR1 (chemerin chemokine-like receptor 1)
- CPB2 (carboxypeptidase B2)
- CPN1 (carboxypeptidase N subunit 1)
- CRP (C-reactive protein)
- CSF1 (colony stimulating factor 1)
- CSF2 (colony stimulating factor 2)
- CX3CL1 (C-X3-C motif chemokine ligand 1)
- CXCL10 (C-X-C motif chemokine ligand 10)
- CXCL11 (C-X-C motif chemokine ligand 11)
- CXCL12 (C-X-C motif chemokine ligand 12)
- CXCL13 (C-X-C motif chemokine ligand 13)
- CXCL14 (C-X-C motif chemokine ligand 14)
- CXCL5 (C-X-C motif chemokine ligand 5)
- CXCL8 (C-X-C motif chemokine ligand 8)
- CXCL9 (C-X-C motif chemokine ligand 9)
- CXCR4 (C-X-C motif chemokine receptor 4)
- DDR1 (discoidin domain receptor tyrosine kinase 1)
- DEFB103B (defensin beta 103B)
- DEFB4A (defensin beta 4A)
- EDN2 (endothelin 2)
- ENG (endoglin)
- F10 (coagulation factor X)
- F2R (coagulation factor II thrombin receptor)
- F2RL1 (F2R like trypsin receptor 1)
- FPR1 (formyl peptide receptor 1)
- FPR2 (formyl peptide receptor 2)
- FPR3 (formyl peptide receptor 3)
- GABBR1 (gamma-aminobutyric acid type B receptor subunit 1)
- GPR33 (G protein-coupled receptor 33)
- GRN (granulin precursor)
- HCK (HCK proto-oncogene, Src family tyrosine kinase)
- HEBP1 (heme binding protein 1)
- HFE (homeostatic iron regulator)
- HIF1A (hypoxia inducible factor 1 subunit alpha)
- HMOX1 (heme oxygenase 1)
- HP (haptoglobin)
- IFNG (interferon gamma)
- IL18 (interleukin 18)
- IL33 (interleukin 33)
- IL4 (interleukin 4)
- IL6 (interleukin 6)
- IL7 (interleukin 7)
- IRF3 (interferon regulatory factor 3)
- ITGAL (integrin subunit alpha L)
- ITGB1 (integrin subunit beta 1)
- JUN (Jun proto-oncogene, AP-1 transcription factor subunit)
- LCN2 (lipocalin 2)
- LEP (leptin)
- LGALS1 (galectin 1)
- LGALS9C (galectin 9C)
- LYN (LYN proto-oncogene, Src family tyrosine kinase)
- MAPK11 (mitogen-activated protein kinase 11)
- MAPK14 (mitogen-activated protein kinase 14)
- MAPK8 (mitogen-activated protein kinase 8)
- MSMP (microseminoprotein, prostate associated)
- NAMPT (nicotinamide phosphoribosyltransferase)
- NFKB1 (nuclear factor kappa B subunit 1)
- NOD1 (nucleotide binding oligomerization domain containing 1)
- NOD2 (nucleotide binding oligomerization domain containing 2)
- NRG1 (neuregulin 1)
- PANX1 (pannexin 1)
- PI3 (peptidase inhibitor 3)
- PIK3CG (phosphatidylinositol-4,5-bisphosphate 3-kinase catalytic subunit gamma)
- PLAU (plasminogen activator, urokinase)
- PMP22 (peripheral myelin protein 22)
- PON1 (paraoxonase 1)
- PPIA (peptidylprolyl isomerase A)
- PREX1 (phosphatidylinositol-3,4,5-trisphosphate dependent Rac exchange factor 1)
- PRKCE (protein kinase C epsilon)
- PRKN (parkin RBR E3 ubiquitin protein ligase)
- PRNP (prion protein (Kanno blood group))
- PTGDR2 (prostaglandin D2 receptor 2)
- PXN (paxillin)
- RAC1 (Rac family small GTPase 1)
- RAC2 (Rac family small GTPase 2)
- RALA (RAS like proto-oncogene A)
- RARRES2 (retinoic acid receptor responder 2)
- RELA (RELA proto-oncogene, NF-kB subunit)
- RELN (reelin)
- RHOA (ras homolog family member A)
- SELL (selectin L)
- SERPINA3 (serpin family A member 3)
- SERPINE1 (serpin family E member 1)
- SERPINF2 (serpin family F member 2)
- SHH (sonic hedgehog signaling molecule)
- SORL1 (sortilin related receptor 1)
- SST (somatostatin)
- SUSD6 (sushi domain containing 6)
- TBXA2R (thromboxane A2 receptor)
- TGFB1 (transforming growth factor beta 1)
- TIMP1 (TIMP metallopeptidase inhibitor 1)
- TNF (tumor necrosis factor)
- TNFSF10 (TNF superfamily member 10)
- TNFSF14 (TNF superfamily member 14)
- VEGFA (vascular endothelial growth factor A)

Gene list: chemoattractant
